# Lewy body dementia

Organism: Homo sapiens
Source: Rat Genome Database disease ontology annotations
Evidence codes: EXP inferred from experiment; IAGP association of genotype and phenotype; IDA direct assay; IEP expression pattern; IMP mutant phenotype

A dementia that is characterized by the development of abnormal proteinaceous (alpha-synuclein) cytoplasmic inclusions, called Lewy bodies, throughout the brain that results in progressive decline in mental abilities that has material basis in accumulation of alpha-synuclein, SCNA, (protein). The causal mutation might be in SCNA or SCNB or some other gene(s) but the end result is always accumulation of SCNA in Lewy bodies.

Genes annotated directly (39):
- AGER (advanced glycosylation end-product specific receptor): EXP from CTD PMID:16141792
- AIF1 (allograft inflammatory factor 1): EXP from CTD PMID:19276553
- ANXA5 (annexin A5): IEP PMID:23576984
- APOE (apolipoprotein E): IEP PMID:21907175
- BECN1 (beclin 1): EXP from CTD PMID:19628769
- CCR1 (C-C motif chemokine receptor 1): IEP PMID:14595653
- CHRNA4 (cholinergic receptor nicotinic alpha 4 subunit): IEP PMID:15465084
- CHRNA7 (cholinergic receptor nicotinic alpha 7 subunit): IEP PMID:15465084
- EDN1 (endothelin 1): EXP from CTD PMID:19276553
- ELK1 (ETS transcription factor ELK1): IEP PMID:20126313
- ENO2 (enolase 2): EXP from CTD PMID:30236862
- GBA1 (glucosylceramidase beta 1): EXP from CTD PMID:22803570; IAGP from ClinVar; IAGP from ClinVar PMID:10079102; 6 more | susceptibility, IAGP from OMIM
- GFAP (glial fibrillary acidic protein): EXP from CTD PMID:19276553
- GPR37 (G protein-coupled receptor 37): IEP PMID:14991825
- IGF1R (insulin like growth factor 1 receptor): EXP from CTD PMID:19276553; IDA PMID:19276553; IEP PMID:19276553
- IGF2 (insulin like growth factor 2): EXP from CTD PMID:19276553; IEP PMID:19276553
- IGF2R (insulin like growth factor 2 receptor): EXP from CTD PMID:19276553
- INS (insulin): EXP from CTD PMID:19276553
- INSR (insulin receptor): EXP from CTD PMID:19276553
- KLK6 (kallikrein related peptidase 6): IAGP PMID:12928483
- MAG (myelin associated glycoprotein): EXP from CTD PMID:19276553
- MAP2 (microtubule associated protein 2): EXP from CTD PMID:30236862; IEP PMID:20024519
- NEFL (neurofilament light chain): IEP PMID:29368621; IEP PMID:29391125
- NGF (nerve growth factor): EXP from CTD PMID:19276553
- NGFR (nerve growth factor receptor): IEP PMID:8347330
- NOS2 (nitric oxide synthase 2): IDA PMID:10674474
- NTRK1 (neurotrophic receptor tyrosine kinase 1): EXP from CTD PMID:19276553
- NTRK2 (neurotrophic receptor tyrosine kinase 2): EXP from CTD PMID:19276553
- PCNA (proliferating cell nuclear antigen): IEP PMID:20665591
- PPARGC1A (PPARG coactivator 1 alpha): EXP from CTD PMID:30236862
- PRKN (parkin RBR E3 ubiquitin protein ligase): IEP PMID:17467279
- SEPTIN4 (septin 4): IEP PMID:12695511
- SNCA (synuclein alpha): EXP from CTD PMID:16141792; IAGP from OMIM; IAGP from ClinVar PMID:14755719; 9 more
- SNCB (synuclein beta): EXP from CTD; IAGP from ClinVar; IAGP from OMIM; 5 more
- SNCG (synuclein gamma): IAGP PMID:20697047; IEP PMID:10557341; IEP PMID:18577885
- SOD2 (superoxide dismutase 2): EXP from CTD PMID:16141792
- TARDBP (TAR DNA binding protein): IEP PMID:20669025
- TH (tyrosine hydroxylase): EXP from CTD PMID:30236862
- VCP (valosin containing protein): IAGP from ClinVar PMID:28492532

Identifier: DOID:12217
Synonyms: cortical Lewy body disease; dementia with Lewy bodies; diffuse Lewy body disease; DLB; Lewy body disease; Lewy body type senile dementia
Parent terms: is a Parkinsonism; is a dementia
Child terms with annotated genes: Parkinson's disease 4 (1)
